Organism: Homo sapiens
Source: miEAA, KEGG mature

microRNAs (1074):
hsa-let-7a-2-3p, hsa-let-7a-5p, hsa-let-7b-5p, hsa-let-7c-3p, hsa-let-7c-5p, hsa-let-7d-5p, hsa-let-7f-5p, hsa-let-7g-3p, hsa-let-7g-5p, hsa-let-7i-5p, hsa-miR-1-3p, hsa-miR-101-3p, hsa-miR-101-5p, hsa-miR-103a-2-5p, hsa-miR-103a-3p, hsa-miR-103b, hsa-miR-106a-5p, hsa-miR-106b-3p, hsa-miR-106b-5p, hsa-miR-107, hsa-miR-10a-3p, hsa-miR-10a-5p, hsa-miR-10b-3p, hsa-miR-10b-5p, hsa-miR-1178-3p,
hsa-miR-1179, hsa-miR-1180-5p, hsa-miR-1183, hsa-miR-1197, hsa-miR-1200, hsa-miR-1203, hsa-miR-1207-5p, hsa-miR-1208, hsa-miR-122-5p, hsa-miR-1224-5p, hsa-miR-1225-3p, hsa-miR-1226-5p, hsa-miR-1227-3p, hsa-miR-1228-3p, hsa-miR-1229-3p, hsa-miR-1234-3p, hsa-miR-1236-3p, hsa-miR-1237-3p, hsa-miR-1237-5p, hsa-miR-124-3p, hsa-miR-124-5p, hsa-miR-1244, hsa-miR-1248, hsa-miR-1249-5p, hsa-miR-1250-3p,
hsa-miR-1253, hsa-miR-1255a, hsa-miR-1255b-2-3p, hsa-miR-1255b-5p, hsa-miR-125a-3p, hsa-miR-125a-5p, hsa-miR-125b-5p, hsa-miR-126-3p, hsa-miR-126-5p, hsa-miR-1260a, hsa-miR-1260b, hsa-miR-1261, hsa-miR-1267, hsa-miR-1268a, hsa-miR-1268b, hsa-miR-1271-5p, hsa-miR-1272, hsa-miR-1273h-5p, hsa-miR-1277-3p, hsa-miR-1277-5p, hsa-miR-128-3p, hsa-miR-1283, hsa-miR-1284, hsa-miR-1286, hsa-miR-1289,
hsa-miR-129-5p, hsa-miR-1292-3p, hsa-miR-1294, hsa-miR-1296-5p, hsa-miR-1298-5p, hsa-miR-1303, hsa-miR-1304-3p, hsa-miR-1304-5p, hsa-miR-1305, hsa-miR-1307-3p, hsa-miR-130a-3p, hsa-miR-130b-3p, hsa-miR-130b-5p, hsa-miR-132-3p, hsa-miR-1321, hsa-miR-133a-3p, hsa-miR-133a-5p, hsa-miR-134-5p, hsa-miR-135a-5p, hsa-miR-135b-3p, hsa-miR-135b-5p, hsa-miR-136-3p, hsa-miR-136-5p, hsa-miR-137-3p, hsa-miR-138-5p,
hsa-miR-139-5p, hsa-miR-140-3p, hsa-miR-140-5p, hsa-miR-141-3p, hsa-miR-141-5p, hsa-miR-142-5p, hsa-miR-143-3p, hsa-miR-143-5p, hsa-miR-144-3p, hsa-miR-145-5p, hsa-miR-1468-3p, hsa-miR-146a-3p, hsa-miR-146a-5p, hsa-miR-146b-5p, hsa-miR-1470, hsa-miR-147a, hsa-miR-148a-3p, hsa-miR-148a-5p, hsa-miR-148b-3p, hsa-miR-149-3p, hsa-miR-149-5p, hsa-miR-150-5p, hsa-miR-151a-3p, hsa-miR-153-5p, hsa-miR-154-3p,
hsa-miR-155-3p, hsa-miR-155-5p, hsa-miR-15a-5p, hsa-miR-15b-5p, hsa-miR-16-5p, hsa-miR-17-5p, hsa-miR-181a-2-3p, hsa-miR-181a-5p, hsa-miR-181b-2-3p, hsa-miR-181b-3p, hsa-miR-181b-5p, hsa-miR-181c-5p, hsa-miR-182-3p, hsa-miR-182-5p, hsa-miR-1827, hsa-miR-183-5p, hsa-miR-184, hsa-miR-185-3p, hsa-miR-185-5p, hsa-miR-186-3p, hsa-miR-186-5p, hsa-miR-187-5p, hsa-miR-188-3p, hsa-miR-188-5p, hsa-miR-18a-5p,
hsa-miR-18b-3p, hsa-miR-18b-5p, hsa-miR-191-5p, hsa-miR-1910-3p, hsa-miR-1914-3p, hsa-miR-192-3p, hsa-miR-192-5p, hsa-miR-193a-3p, hsa-miR-193b-3p, hsa-miR-193b-5p, hsa-miR-195-5p, hsa-miR-196a-5p, hsa-miR-196b-5p, hsa-miR-197-3p, hsa-miR-198, hsa-miR-199a-3p, hsa-miR-199a-5p, hsa-miR-199b-5p, hsa-miR-19a-3p, hsa-miR-19a-5p, hsa-miR-19b-1-5p, hsa-miR-19b-2-5p, hsa-miR-19b-3p, hsa-miR-200a-3p, hsa-miR-200a-5p,
hsa-miR-200b-3p, hsa-miR-200b-5p, hsa-miR-200c-3p, hsa-miR-202-5p, hsa-miR-203a-3p, hsa-miR-203b-3p, hsa-miR-204-5p, hsa-miR-205-3p, hsa-miR-205-5p, hsa-miR-2054, hsa-miR-206, hsa-miR-208a-3p, hsa-miR-208a-5p, hsa-miR-208b-3p, hsa-miR-208b-5p, hsa-miR-20a-5p, hsa-miR-20b-3p, hsa-miR-20b-5p, hsa-miR-21-5p, hsa-miR-210-3p, hsa-miR-210-5p, hsa-miR-211-5p, hsa-miR-2110, hsa-miR-2114-5p, hsa-miR-212-5p,
hsa-miR-214-3p, hsa-miR-215-3p, hsa-miR-215-5p, hsa-miR-216a-3p, hsa-miR-216a-5p, hsa-miR-216b-5p, hsa-miR-217-5p, hsa-miR-218-5p, hsa-miR-22-5p, hsa-miR-221-3p, hsa-miR-222-3p, hsa-miR-223-3p, hsa-miR-2276-5p, hsa-miR-2277-3p, hsa-miR-23a-3p, hsa-miR-23b-3p, hsa-miR-24-3p, hsa-miR-2467-3p, hsa-miR-25-3p, hsa-miR-2681-5p, hsa-miR-2682-3p, hsa-miR-26a-5p, hsa-miR-26b-5p, hsa-miR-27a-3p, hsa-miR-27b-3p,
hsa-miR-28-3p, hsa-miR-28-5p, hsa-miR-296-3p, hsa-miR-296-5p, hsa-miR-298, hsa-miR-29a-3p, hsa-miR-29a-5p, hsa-miR-29b-1-5p, hsa-miR-29b-3p, hsa-miR-29c-3p, hsa-miR-301a-3p, hsa-miR-301a-5p, hsa-miR-301b-3p, hsa-miR-301b-5p, hsa-miR-302b-5p, hsa-miR-302c-5p, hsa-miR-302d-5p, hsa-miR-302f, hsa-miR-3064-3p, hsa-miR-3065-3p, hsa-miR-30a-3p, hsa-miR-30a-5p, hsa-miR-30b-3p, hsa-miR-30b-5p, hsa-miR-30c-1-3p,
hsa-miR-30c-2-3p, hsa-miR-30c-5p, hsa-miR-30d-3p, hsa-miR-30d-5p, hsa-miR-30e-3p, hsa-miR-30e-5p, hsa-miR-3120-5p, hsa-miR-3122, hsa-miR-3124-3p, hsa-miR-3125, hsa-miR-3126-5p, hsa-miR-3127-3p, hsa-miR-3133, hsa-miR-3134, hsa-miR-3135b, hsa-miR-3136-5p, hsa-miR-3137, hsa-miR-3140-3p, hsa-miR-3143, hsa-miR-3148, hsa-miR-3150a-3p, hsa-miR-3150b-3p, hsa-miR-3151-5p, hsa-miR-3152-3p, hsa-miR-3152-5p,
hsa-miR-3154, hsa-miR-3155a, hsa-miR-3155b, hsa-miR-3156-3p, hsa-miR-3157-3p, hsa-miR-3157-5p, hsa-miR-3158-5p, hsa-miR-3160-3p, hsa-miR-3160-5p, hsa-miR-3161, hsa-miR-3162-3p, hsa-miR-3162-5p, hsa-miR-3163, hsa-miR-3164, hsa-miR-3170, hsa-miR-3175, hsa-miR-3178, hsa-miR-3180, hsa-miR-3180-3p, hsa-miR-3180-5p, hsa-miR-3183, hsa-miR-3184-5p, hsa-miR-3185, hsa-miR-3189-5p, hsa-miR-3190-5p,
hsa-miR-3191-5p, hsa-miR-3194-3p, hsa-miR-3196, hsa-miR-3198, hsa-miR-32-3p, hsa-miR-32-5p, hsa-miR-3202, hsa-miR-320a-3p, hsa-miR-320b, hsa-miR-320c, hsa-miR-320d, hsa-miR-323b-3p, hsa-miR-324-3p, hsa-miR-324-5p, hsa-miR-326, hsa-miR-329-3p, hsa-miR-331-3p, hsa-miR-335-3p, hsa-miR-335-5p, hsa-miR-337-3p, hsa-miR-338-3p, hsa-miR-338-5p, hsa-miR-339-3p, hsa-miR-339-5p, hsa-miR-33a-3p,
hsa-miR-33a-5p, hsa-miR-33b-5p, hsa-miR-340-5p, hsa-miR-342-3p, hsa-miR-342-5p, hsa-miR-345-3p, hsa-miR-346, hsa-miR-34a-5p, hsa-miR-34b-3p, hsa-miR-34c-5p, hsa-miR-3605-3p, hsa-miR-3605-5p, hsa-miR-3606-3p, hsa-miR-3609, hsa-miR-361-3p, hsa-miR-361-5p, hsa-miR-3612, hsa-miR-3613-3p, hsa-miR-3614-3p, hsa-miR-3616-5p, hsa-miR-3617-5p, hsa-miR-3619-5p, hsa-miR-362-3p, hsa-miR-3620-3p, hsa-miR-3621,
hsa-miR-3622a-3p, hsa-miR-3622b-3p, hsa-miR-3622b-5p, hsa-miR-363-3p, hsa-miR-3650, hsa-miR-3652, hsa-miR-3658, hsa-miR-3662, hsa-miR-3666, hsa-miR-3667-3p, hsa-miR-367-3p, hsa-miR-367-5p, hsa-miR-3672, hsa-miR-3674, hsa-miR-3680-3p, hsa-miR-3681-3p, hsa-miR-3682-3p, hsa-miR-3685, hsa-miR-3689a-3p, hsa-miR-3689b-3p, hsa-miR-3689c, hsa-miR-369-3p, hsa-miR-3691-3p, hsa-miR-3691-5p, hsa-miR-370-3p,
hsa-miR-3714, hsa-miR-371b-3p, hsa-miR-371b-5p, hsa-miR-372-5p, hsa-miR-373-3p, hsa-miR-373-5p, hsa-miR-374b-3p, hsa-miR-374c-5p, hsa-miR-375-3p, hsa-miR-376a-3p, hsa-miR-377-5p, hsa-miR-378a-3p, hsa-miR-381-3p, hsa-miR-383-3p, hsa-miR-384, hsa-miR-3911, hsa-miR-3913-5p, hsa-miR-3915, hsa-miR-3916, hsa-miR-3919, hsa-miR-3920, hsa-miR-3921, hsa-miR-3922-5p, hsa-miR-3923, hsa-miR-3926,
hsa-miR-3927-3p, hsa-miR-3927-5p, hsa-miR-3928-3p, hsa-miR-3929, hsa-miR-3936, hsa-miR-3941, hsa-miR-3942-3p, hsa-miR-3943, hsa-miR-3977, hsa-miR-3978, hsa-miR-409-3p, hsa-miR-410-3p, hsa-miR-412-3p, hsa-miR-421, hsa-miR-423-3p, hsa-miR-423-5p, hsa-miR-424-5p, hsa-miR-4251, hsa-miR-4252, hsa-miR-4253, hsa-miR-4257, hsa-miR-4260, hsa-miR-4261, hsa-miR-4263, hsa-miR-4271,
hsa-miR-4274, hsa-miR-4275, hsa-miR-4279, hsa-miR-4280, hsa-miR-4282, hsa-miR-4284, hsa-miR-4286, hsa-miR-4287, hsa-miR-4288, hsa-miR-429, hsa-miR-4291, hsa-miR-4292, hsa-miR-4294, hsa-miR-4295, hsa-miR-4297, hsa-miR-4300, hsa-miR-4301, hsa-miR-4302, hsa-miR-4306, hsa-miR-4309, hsa-miR-4310, hsa-miR-4313, hsa-miR-4316, hsa-miR-4318, hsa-miR-4320,
hsa-miR-4324, hsa-miR-4325, hsa-miR-4328, hsa-miR-4329, hsa-miR-433-3p, hsa-miR-4418, hsa-miR-4420, hsa-miR-4421, hsa-miR-4423-5p, hsa-miR-4424, hsa-miR-4426, hsa-miR-4429, hsa-miR-4430, hsa-miR-4433a-3p, hsa-miR-4434, hsa-miR-4436a, hsa-miR-4438, hsa-miR-4439, hsa-miR-4446-5p, hsa-miR-4447, hsa-miR-4454, hsa-miR-4455, hsa-miR-4457, hsa-miR-4468, hsa-miR-4469,
hsa-miR-4470, hsa-miR-4472, hsa-miR-4474-3p, hsa-miR-4477b, hsa-miR-4478, hsa-miR-4480, hsa-miR-4482-3p, hsa-miR-4487, hsa-miR-4488, hsa-miR-4490, hsa-miR-4496, hsa-miR-449a, hsa-miR-449b-3p, hsa-miR-4505, hsa-miR-450a-1-3p, hsa-miR-450a-2-3p, hsa-miR-450a-5p, hsa-miR-450b-3p, hsa-miR-450b-5p, hsa-miR-4510, hsa-miR-4511, hsa-miR-4512, hsa-miR-4513, hsa-miR-4514, hsa-miR-4516,
hsa-miR-451a, hsa-miR-451b, hsa-miR-452-3p, hsa-miR-4524a-3p, hsa-miR-4524a-5p, hsa-miR-4524b-3p, hsa-miR-4524b-5p, hsa-miR-4525, hsa-miR-4530, hsa-miR-4531, hsa-miR-4533, hsa-miR-4534, hsa-miR-4537, hsa-miR-454-3p, hsa-miR-454-5p, hsa-miR-455-3p, hsa-miR-4635, hsa-miR-4638-5p, hsa-miR-4639-3p, hsa-miR-4639-5p, hsa-miR-4640-3p, hsa-miR-4640-5p, hsa-miR-4643, hsa-miR-4644, hsa-miR-4645-5p,
hsa-miR-4647, hsa-miR-4649-3p, hsa-miR-4651, hsa-miR-4653-5p, hsa-miR-466, hsa-miR-4662b, hsa-miR-4664-5p, hsa-miR-4666a-5p, hsa-miR-4667-3p, hsa-miR-4671-5p, hsa-miR-4672, hsa-miR-4673, hsa-miR-4675, hsa-miR-4679, hsa-miR-4680-5p, hsa-miR-4684-5p, hsa-miR-4685-3p, hsa-miR-4689, hsa-miR-4690-3p, hsa-miR-4691-3p, hsa-miR-4691-5p, hsa-miR-4692, hsa-miR-4693-3p, hsa-miR-4693-5p, hsa-miR-4695-3p,
hsa-miR-4695-5p, hsa-miR-4697-5p, hsa-miR-4698, hsa-miR-4700-3p, hsa-miR-4703-3p, hsa-miR-4704-5p, hsa-miR-4705, hsa-miR-4707-5p, hsa-miR-4708-3p, hsa-miR-4708-5p, hsa-miR-4712-3p, hsa-miR-4713-3p, hsa-miR-4713-5p, hsa-miR-4714-3p, hsa-miR-4715-3p, hsa-miR-4716-3p, hsa-miR-4719, hsa-miR-4720-3p, hsa-miR-4722-5p, hsa-miR-4723-3p, hsa-miR-4723-5p, hsa-miR-4724-5p, hsa-miR-4725-3p, hsa-miR-4726-5p, hsa-miR-4728-5p,
hsa-miR-4731-3p, hsa-miR-4731-5p, hsa-miR-4732-5p, hsa-miR-4733-3p, hsa-miR-4735-3p, hsa-miR-4735-5p, hsa-miR-4739, hsa-miR-4741, hsa-miR-4742-5p, hsa-miR-4743-5p, hsa-miR-4747-5p, hsa-miR-4749-3p, hsa-miR-4753-3p, hsa-miR-4755-3p, hsa-miR-4755-5p, hsa-miR-4756-5p, hsa-miR-4758-3p, hsa-miR-4760-5p, hsa-miR-4761-3p, hsa-miR-4761-5p, hsa-miR-4762-5p, hsa-miR-4763-5p, hsa-miR-4768-3p, hsa-miR-4768-5p, hsa-miR-4770,
hsa-miR-4772-3p, hsa-miR-4772-5p, hsa-miR-4773, hsa-miR-4774-3p, hsa-miR-4774-5p, hsa-miR-4775, hsa-miR-4777-5p, hsa-miR-4779, hsa-miR-4780, hsa-miR-4781-5p, hsa-miR-4783-5p, hsa-miR-4784, hsa-miR-4786-3p, hsa-miR-4786-5p, hsa-miR-4789-3p, hsa-miR-4789-5p, hsa-miR-4793-3p, hsa-miR-4793-5p, hsa-miR-4795-3p, hsa-miR-4795-5p, hsa-miR-4796-3p, hsa-miR-4797-5p, hsa-miR-4801, hsa-miR-4802-5p, hsa-miR-4804-3p,
hsa-miR-483-3p, hsa-miR-483-5p, hsa-miR-484, hsa-miR-485-3p, hsa-miR-485-5p, hsa-miR-486-3p, hsa-miR-487a-3p, hsa-miR-488-5p, hsa-miR-489-3p, hsa-miR-490-3p, hsa-miR-490-5p, hsa-miR-491-5p, hsa-miR-493-3p, hsa-miR-493-5p, hsa-miR-494-3p, hsa-miR-495-3p, hsa-miR-496, hsa-miR-497-3p, hsa-miR-497-5p, hsa-miR-498-5p, hsa-miR-499a-3p, hsa-miR-499a-5p, hsa-miR-499b-3p, hsa-miR-5000-3p, hsa-miR-5000-5p,
hsa-miR-5002-5p, hsa-miR-5003-3p, hsa-miR-5003-5p, hsa-miR-5006-3p, hsa-miR-5009-3p, hsa-miR-500a-5p, hsa-miR-501-5p, hsa-miR-5010-5p, hsa-miR-5011-3p, hsa-miR-502-5p, hsa-miR-503-3p, hsa-miR-503-5p, hsa-miR-504-3p, hsa-miR-504-5p, hsa-miR-505-3p, hsa-miR-507, hsa-miR-508-3p, hsa-miR-5088-3p, hsa-miR-5089-3p, hsa-miR-509-3-5p, hsa-miR-509-5p, hsa-miR-5093, hsa-miR-5100, hsa-miR-512-5p, hsa-miR-513a-3p,
hsa-miR-513a-5p, hsa-miR-513b-3p, hsa-miR-513b-5p, hsa-miR-513c-3p, hsa-miR-514a-3p, hsa-miR-514b-3p, hsa-miR-515-5p, hsa-miR-516b-5p, hsa-miR-5187-5p, hsa-miR-5189-3p, hsa-miR-518a-5p, hsa-miR-518d-5p, hsa-miR-518e-5p, hsa-miR-518f-5p, hsa-miR-5190, hsa-miR-5194, hsa-miR-5196-3p, hsa-miR-5196-5p, hsa-miR-5197-5p, hsa-miR-519a-3p, hsa-miR-519a-5p, hsa-miR-519b-3p, hsa-miR-519b-5p, hsa-miR-519c-3p, hsa-miR-519c-5p,
hsa-miR-519d-3p, hsa-miR-519d-5p, hsa-miR-519e-5p, hsa-miR-520a-5p, hsa-miR-520c-5p, hsa-miR-522-5p, hsa-miR-523-5p, hsa-miR-524-5p, hsa-miR-525-5p, hsa-miR-526a-5p, hsa-miR-526b-3p, hsa-miR-526b-5p, hsa-miR-527, hsa-miR-532-3p, hsa-miR-532-5p, hsa-miR-539-3p, hsa-miR-543, hsa-miR-544b, hsa-miR-545-3p, hsa-miR-548ac, hsa-miR-548ah-5p, hsa-miR-548aj-5p, hsa-miR-548as-3p, hsa-miR-548aw, hsa-miR-548az-5p,
hsa-miR-548bb-3p, hsa-miR-548c-3p, hsa-miR-548d-3p, hsa-miR-548e-5p, hsa-miR-548f-5p, hsa-miR-548g-5p, hsa-miR-548h-3p, hsa-miR-548l, hsa-miR-548n, hsa-miR-548s, hsa-miR-548t-5p, hsa-miR-548v, hsa-miR-548x-5p, hsa-miR-548z, hsa-miR-550a-3p, hsa-miR-552-5p, hsa-miR-555, hsa-miR-557, hsa-miR-5571-5p, hsa-miR-5572, hsa-miR-558, hsa-miR-5580-3p, hsa-miR-5581-3p, hsa-miR-5581-5p, hsa-miR-5582-5p,
hsa-miR-5584-3p, hsa-miR-5585-3p, hsa-miR-5586-5p, hsa-miR-5587-3p, hsa-miR-5588-3p, hsa-miR-5589-3p, hsa-miR-5589-5p, hsa-miR-5590-3p, hsa-miR-5591-5p, hsa-miR-561-3p, hsa-miR-568, hsa-miR-5684, hsa-miR-5685, hsa-miR-5691, hsa-miR-5692a, hsa-miR-5693, hsa-miR-5695, hsa-miR-5696, hsa-miR-5698, hsa-miR-5699-3p, hsa-miR-5699-5p, hsa-miR-5703, hsa-miR-573, hsa-miR-574-5p, hsa-miR-576-3p,
hsa-miR-576-5p, hsa-miR-578, hsa-miR-5787, hsa-miR-579-3p, hsa-miR-584-5p, hsa-miR-585-3p, hsa-miR-585-5p, hsa-miR-589-5p, hsa-miR-590-3p, hsa-miR-591, hsa-miR-593-3p, hsa-miR-599, hsa-miR-603, hsa-miR-604, hsa-miR-605-5p, hsa-miR-607, hsa-miR-6077, hsa-miR-608, hsa-miR-6085, hsa-miR-6086, hsa-miR-6088, hsa-miR-6090, hsa-miR-6124, hsa-miR-6125, hsa-miR-6127,
hsa-miR-6129, hsa-miR-6130, hsa-miR-6133, hsa-miR-615-3p, hsa-miR-615-5p, hsa-miR-616-3p, hsa-miR-616-5p, hsa-miR-6165, hsa-miR-618, hsa-miR-619-3p, hsa-miR-619-5p, hsa-miR-621, hsa-miR-623, hsa-miR-624-3p, hsa-miR-625-5p, hsa-miR-626, hsa-miR-627-3p, hsa-miR-627-5p, hsa-miR-629-3p, hsa-miR-631, hsa-miR-632, hsa-miR-633, hsa-miR-637, hsa-miR-638, hsa-miR-641,
hsa-miR-642a-5p, hsa-miR-642b-5p, hsa-miR-643, hsa-miR-644a, hsa-miR-647, hsa-miR-6499-3p, hsa-miR-650, hsa-miR-6500-3p, hsa-miR-6501-5p, hsa-miR-6504-3p, hsa-miR-6508-3p, hsa-miR-6508-5p, hsa-miR-6509-3p, hsa-miR-651-3p, hsa-miR-6511a-3p, hsa-miR-6511a-5p, hsa-miR-6511b-3p, hsa-miR-6511b-5p, hsa-miR-6512-3p, hsa-miR-6513-5p, hsa-miR-6514-5p, hsa-miR-6515-3p, hsa-miR-6516-5p, hsa-miR-653-5p, hsa-miR-654-3p,
hsa-miR-655-3p, hsa-miR-655-5p, hsa-miR-656-3p, hsa-miR-660-3p, hsa-miR-664a-3p, hsa-miR-664b-3p, hsa-miR-665, hsa-miR-668-3p, hsa-miR-670-3p, hsa-miR-6715b-3p, hsa-miR-6720-5p, hsa-miR-6724-5p, hsa-miR-6726-5p, hsa-miR-6731-5p, hsa-miR-6732-3p, hsa-miR-6732-5p, hsa-miR-6734-3p, hsa-miR-6734-5p, hsa-miR-6737-5p, hsa-miR-6738-5p, hsa-miR-6740-5p, hsa-miR-6741-3p, hsa-miR-6742-3p, hsa-miR-6742-5p, hsa-miR-6746-5p,
hsa-miR-6747-5p, hsa-miR-6751-5p, hsa-miR-6752-5p, hsa-miR-6753-3p, hsa-miR-6754-3p, hsa-miR-6756-3p, hsa-miR-6757-3p, hsa-miR-6758-3p, hsa-miR-6758-5p, hsa-miR-6759-3p, hsa-miR-6760-3p, hsa-miR-6760-5p, hsa-miR-6761-3p, hsa-miR-6761-5p, hsa-miR-6762-3p, hsa-miR-6763-3p, hsa-miR-6763-5p, hsa-miR-6765-3p, hsa-miR-6769a-3p, hsa-miR-6769b-3p, hsa-miR-6770-5p, hsa-miR-6771-5p, hsa-miR-6773-3p, hsa-miR-6773-5p, hsa-miR-6777-3p,
hsa-miR-6777-5p, hsa-miR-6778-3p, hsa-miR-6779-5p, hsa-miR-6780a-5p, hsa-miR-6780b-5p, hsa-miR-6781-3p, hsa-miR-6784-5p, hsa-miR-6785-5p, hsa-miR-6786-3p, hsa-miR-6788-5p, hsa-miR-6789-3p, hsa-miR-6790-3p, hsa-miR-6791-3p, hsa-miR-6791-5p, hsa-miR-6792-3p, hsa-miR-6794-3p, hsa-miR-6794-5p, hsa-miR-6795-5p, hsa-miR-6796-5p, hsa-miR-6797-5p, hsa-miR-6798-3p, hsa-miR-6798-5p, hsa-miR-6799-5p, hsa-miR-6803-5p, hsa-miR-6805-3p,
hsa-miR-6805-5p, hsa-miR-6807-3p, hsa-miR-6808-3p, hsa-miR-6809-3p, hsa-miR-6809-5p, hsa-miR-6810-5p, hsa-miR-6811-5p, hsa-miR-6812-3p, hsa-miR-6812-5p, hsa-miR-6813-5p, hsa-miR-6814-5p, hsa-miR-6815-3p, hsa-miR-6816-3p, hsa-miR-6816-5p, hsa-miR-6817-3p, hsa-miR-6818-3p, hsa-miR-6818-5p, hsa-miR-6819-5p, hsa-miR-6820-3p, hsa-miR-6821-3p, hsa-miR-6829-3p, hsa-miR-6831-3p, hsa-miR-6831-5p, hsa-miR-6832-3p, hsa-miR-6832-5p,
hsa-miR-6833-3p, hsa-miR-6834-5p, hsa-miR-6835-5p, hsa-miR-6836-3p, hsa-miR-6837-3p, hsa-miR-6838-5p, hsa-miR-6840-3p, hsa-miR-6842-3p, hsa-miR-6842-5p, hsa-miR-6845-3p, hsa-miR-6846-3p, hsa-miR-6849-3p, hsa-miR-6851-3p, hsa-miR-6853-5p, hsa-miR-6854-3p, hsa-miR-6855-3p, hsa-miR-6855-5p, hsa-miR-6856-5p, hsa-miR-6857-3p, hsa-miR-6857-5p, hsa-miR-6858-5p, hsa-miR-6859-3p, hsa-miR-6859-5p, hsa-miR-6861-5p, hsa-miR-6862-5p,
hsa-miR-6864-3p, hsa-miR-6866-3p, hsa-miR-6866-5p, hsa-miR-6867-3p, hsa-miR-6867-5p, hsa-miR-6868-3p, hsa-miR-6869-5p, hsa-miR-6870-5p, hsa-miR-6872-3p, hsa-miR-6873-3p, hsa-miR-6873-5p, hsa-miR-6875-3p, hsa-miR-6875-5p, hsa-miR-6876-3p, hsa-miR-6878-5p, hsa-miR-6883-3p, hsa-miR-6883-5p, hsa-miR-6884-5p, hsa-miR-6885-3p, hsa-miR-6887-5p, hsa-miR-6888-3p, hsa-miR-6888-5p, hsa-miR-6892-3p, hsa-miR-6893-3p, hsa-miR-6894-3p,
hsa-miR-6894-5p, hsa-miR-6895-3p, hsa-miR-7-5p, hsa-miR-708-5p, hsa-miR-7106-5p, hsa-miR-7107-3p, hsa-miR-7107-5p, hsa-miR-7110-3p, hsa-miR-7110-5p, hsa-miR-7111-3p, hsa-miR-7111-5p, hsa-miR-7113-3p, hsa-miR-7114-3p, hsa-miR-7151-3p, hsa-miR-7151-5p, hsa-miR-7154-3p, hsa-miR-7154-5p, hsa-miR-7157-5p, hsa-miR-7158-3p, hsa-miR-7159-3p, hsa-miR-7160-5p, hsa-miR-744-3p, hsa-miR-744-5p, hsa-miR-7515, hsa-miR-761,
hsa-miR-764, hsa-miR-765, hsa-miR-766-3p, hsa-miR-766-5p, hsa-miR-769-3p, hsa-miR-769-5p, hsa-miR-770-5p, hsa-miR-7703, hsa-miR-7704, hsa-miR-7843-3p, hsa-miR-7844-5p, hsa-miR-7856-5p, hsa-miR-7973, hsa-miR-7975, hsa-miR-7977, hsa-miR-8055, hsa-miR-8056, hsa-miR-8060, hsa-miR-8061, hsa-miR-8063, hsa-miR-8067, hsa-miR-8080, hsa-miR-8081, hsa-miR-8082, hsa-miR-8083,
hsa-miR-8084, hsa-miR-8085, hsa-miR-8485, hsa-miR-875-3p, hsa-miR-877-3p, hsa-miR-877-5p, hsa-miR-887-3p, hsa-miR-887-5p, hsa-miR-888-5p, hsa-miR-891a-5p, hsa-miR-892a, hsa-miR-892b, hsa-miR-9-3p, hsa-miR-9-5p, hsa-miR-920, hsa-miR-92a-3p, hsa-miR-92b-3p, hsa-miR-93-3p, hsa-miR-93-5p, hsa-miR-935, hsa-miR-937-5p, hsa-miR-942-5p, hsa-miR-96-5p, hsa-miR-98-5p

microRNA set: Th1 and Th2 cell differentiation
